GO Biological Process Annotations 2023
Organism: Homo sapiens
Source: Harmonizome
curated annotations of genes with biological processes

KAT2B, NUDT16, SHQ1 (negative regulation of rRNA processing; Any process that stops, prevents, or reduces the frequency, rate or extent of rRNA processing. (Gene Ontology, GO_2000233))
HSPA8 (chaperone-mediated autophagy translocation complex disassembly)
OXSM, THNSL2 (short-chain fatty acid biosynthetic process; The chemical reactions and pathways resulting in the formation of fatty acids with a chain length of less than C6. (Gene Ontology, GO_0051790))
RALB (regulation of exocyst localization; Any process that modulates the localization of exocysts. An exocyst is a protein complex peripherally associated with the plasma membrane that determines where vesicles dock and fuse. (Gene Ontology, GO_0060178))
TK1 (DNA synthesis involved in DNA replication)
MDGA1 (regulation of synaptic membrane adhesion)
DOT1L (histone H3-K79 methylation; The modification of histone H3 by addition of a methyl group to lysine at position 79 of the histone. (Gene Ontology, GO_0034729))
AGO1, AGO2, AGO3, AGO4, MOV10 (miRNA-mediated gene silencing by mRNA destabilization; The process in which microRNAs (miRNAs) direct the cleavage of target mRNAs. Once incorporated into a RNA-induced silencing complex (RISC), a miRNA will typically direct cleavage by base pairing with near-perfect complementarity to the target mRNA. Many plant miRNAs downregulate gene expression through this mechanism. (Gene Ontology, GO_0035279))
TMED10 (protein localization to ERGIC)
PDCD5, PDCL3 (negative regulation of chaperone-mediated protein folding; Any process that stops, prevents or reduces the frequency, rate or extent of chaperone-mediated protein folding. (Gene Ontology, GO_1903645))
ACTB, NOS1AP, RAC3, SRCIN1 (postsynaptic actin cytoskeleton organization)
HNRNPC, PRPF39, PSIP1, SFSWAP, SRSF1, SRSF12 (mRNA 5'-splice site recognition; Recognition of the intron 5'-splice site by components of the assembling spliceosome. (Gene Ontology, GO_0000395))
FXYD5 (negative regulation of calcium-dependent cell-cell adhesion; Any process that stops, prevents, or reduces the frequency, rate or extent of calcium-dependent cell-cell adhesion. (Gene Ontology, GO_0046588))
BAG6, GET4, USP13 (maintenance of unfolded protein)
ANAPC15, CCNB1, CDK5RAP2, DUSP1, LCMT1, USP44 (regulation of mitotic spindle checkpoint; Any process that modulates the frequency, rate or extent of mitotic spindle checkpoint. (Gene Ontology, GO_1903504))
SLC3A2, SLC7A5 (tyrosine transport; The directed movement of tyrosine, 2-amino-3-(4-hydroxyphenyl)propanoic acid, into, out of or within a cell, or between cells, by means of some agent such as a transporter or pore. (Gene Ontology, GO_0015828))
ACVR1, GATA4, SOX4, TGFB2 (atrial septum primum morphogenesis; The process in which anatomical structure of an atrial septum primum is generated and organized. (Gene Ontology, GO_0003289))
GJA1, WNT3A (positive regulation of mesodermal cell differentiation)
NLRP1 (NLRP1 inflammasome complex assembly)
HGF (mesenchymal-epithelial cell signaling; Any process that mediates the transfer of information from a mesenchymal cell to an epithelial cell where it is received and interpreted. (Gene Ontology, GO_0060638))
E2F7, E2F8, FBXO5 (regulation of DNA endoreduplication; Any process that modulates the frequency, rate or extent of DNA endoreduplication. (Gene Ontology, GO_0032875))
ENDOG, SSBP1 (positive regulation of mitochondrial DNA replication; Any process that increases the rate, frequency or extent of the process in which new strands of DNA are synthesized in the mitochondrion. (Gene Ontology, GO_0090297))
HR, JMJD1C, KDM3A, KDM3B, KDM4C (histone H3-K9 demethylation; The modification of histone H3 by the removal of a methyl group from lysine at position 9 of the histone. (Gene Ontology, GO_0033169))
SLC2A10 (negative regulation of proteoglycan biosynthetic process)
NEMF (cytoplasmic translational elongation)
ACE2, AGT, CAV1, CNTNAP2, IRX3, TBX5 (positive regulation of gap junction assembly; Any process that activates or increases the frequency, rate or extent of gap junction assembly. (Gene Ontology, GO_1903598))
PDGFA (epithelial-mesenchymal cell signaling; Any process that results in the transfer of information from an epithelial cell to a mesenchymal cell where it is interpreted. (Gene Ontology, GO_0060684))
TNFRSF21, TP53 (glial cell apoptotic process; Any apoptotic process in a glial cell, a non-neuronal cell of the nervous system. (Gene Ontology, GO_0034349))
DLAT, DLD, PDHA1, PDHA2, PDHB, PDHX (acetyl-CoA biosynthetic process from pyruvate; The chemical reactions and pathways resulting in the formation of acetyl-CoA from pyruvate. (Gene Ontology, GO_0006086))
GTF2H2, MNAT1, POT1, SSBP1 (regulation of DNA helicase activity)
